Organism: Homo sapiens
Source: Enrichr library Rummagene signatures
Set type: gene sets mined from supplementary tables of open-access papers
Resource: https://rummagene.com/

Labelled up (68):
HK2, PTTG2, ADCY7, DDB2, TPK1, TRIP13, PGBD5, GINS2, CDKN3, BUB1B, NOL3, HMMR, F12, TOP2A, LMNB1, ASPHD1, BHLHE41, CCNB1, ALOX5, RAD51AP1, SPAG4, KIF4A, RPL22L1, POGLUT2, LAT2,
KIF4B, AURKA, CSTA, SEZ6L2, TYMS, RRM2, CENPK, TK1, CEBPA, CDC20, HAMP, LAIR2, CCNB2, UBE2C, SCARB1, KCNS3, CKS2, EIF4EBP1, UBE2T, PTTG3P, TTK, RGS10, CDCA7, TMEM163, APOC1,
RGS1, TREM2, AHNAK2, LAIR1, LY86, PTTG1, IKBIP, MELK, TYMP, PNMA2, DTL, ENO2, ITGAM, CORO1C, TNFSF13B, FDXR, TPX2, NUSAP1

Gene set: PMC10022194-12957 2022 2836 MOESM1 ESM.xlsx-up-regulated-Unnamed 6
Study: PMC10022194
